Transcription factor: ZNF549 (zinc finger protein 549)
Species: Homo sapiens
Database: ChEA3, Enrichr query co-occurrence library
Content: the 300 genes that most often appear with the factor in gene lists submitted for enrichment analysis

Co-occurring genes (293):
EGR1 ZNF14 TMEM17 ZNF682 ERAP2 DUSP19 ZNF486 FKBP14 ZNF69 BLZF1 HID1 EID2B NCOA3 GJD3 ZNF430 XTBD1 ZMAT3 MAGT1 DDX51 ZNF394 USP49 MCMDC2 CREB1 PNPT1 SLC25A51
TCAF1 OCIAD1 ALPP ZNF652 EPRS1 HSD17B7P2 BHLHE40 IL18 INIP HNRNPU FKTN HYPK KCNH6 CEP19 PDE4C CCBE1 N4BP2 PPA2 TXNIP XPNPEP3 LRIG1 ZNF223 SEMA3E SLC16A12 ZNF786
METTL21A XRCC2 COA8 ZNF674 ITM2C PDCD7 ZNF577 ZNF773 SHCBP1 SHROOM4 LCOR CHRNA5 DNAJC28 RPL7L1 MBD4 ARL16 LRRFIP1 MCM8 ZNF551 LILRB3 CDAN1 ZNF738 NUBPL LILRB1 NLRP8
ABRAXAS1 PRXL2A DAPP1 GABPB1 IL17RD CTDSP2 AIRE BIRC3 TRAF3 CCR6 IL10 DDIT4 SLC71A3P YRDC LMOD3 DDR2 MIGA1 ZNF483 F2R POFUT1 EXO5 BMS1P1 AHR TMEM267 VIM
MSH3 ORC6 SMIM29 ROCK2 TUBA1A ZNF134 MRPS12 PCLAF IFI6 FMC1 AKR1D1 FOS QRFPR JUND DTWD2 SERPINB8 PXDN SLC38A1 PABPC1 SRRM2 ZNF91 HOOK1 SLC2A3 ADM LPP
POLR1B ZNF669 LRRC37BP1 PRNP ZSCAN18 HOOK2 ADGRG1 HACD4 PDCD4 ZNF606 PLPPR3 CMKLR2 SSTR2 SERPINE2 BASP1 JUN SLC7A5 DPYSL2 TDRD1 PPP1R15A CSF2RA ZNF772 CCN2 EFNA2 THBS1
ZIK1 DUSP5 ZNF528 COLEC11 DHRS3 BTG1 TDP1 ID3 HSPA8 XBP1P1 CSTB SQSTM1 ANXA1 ZNF493 HAUS2 LDLR EEF2 MX1 DUSP12 RPS18 SLC35E1 SGK1 H4C3 CDK6 FARSB
MRTFA PIGU DHX15 PDPK1 CATSPER2 IFITM2 RPLP1 VCAN SLC44A4 FAM177A1 NOP53 TGFBI ESYT2 EIF4A2 AKR1C3 KLF12 H2BC12 IGF2R ZNF83 AHNAK IGFBP5 GALNT3 GDF15 NFKBIA KLF6
MYL12A ZNF234 ZNF416 ZNF749 CHD6 ETS1 GRIPAP1 ZNF256 CFAP74 DENND11 CDKN1A MELTF GNS BRD2 FEM1C CYP1B1 MINDY1 FTL ZNF471 MTCH1 RGS2 ACTB LEP IFITM3 EEF1A1
TMEM106A COX7C SLC22A5 ITIH5 NUCB1 CCND1 HSPB1 RPS9 FADS1 MYC NREP ZNF550 NIBAN1 PHGDH SYTL2 KLHL28 SYNJ2BP TRIB1 LGALS1 ABCB1 CHEK2 ZNF345 CAMK2N1 CXCL10 CCND2
TSC22D3 IGFBP3 SPINT2 ACTG1 FASN FDFT1 GGA1 PMAIP1 TSPO STRIP2 ZNF260 RPS10 NEURL1 IER3 ZNF419 ZNF329 ZNF529 SLC7A11 TNFSF15 CRCP MT2A RPL39 GPX4 HMGCS1 ISG20
RRP7BP SCARB2 CEBPB RPS11 ATP6AP1 LGALS3BP NPC2 ZMIZ1 CXCL8 SMIM14 ZNF160 ZNF776 ZNF264 ZNF320 STOM ARID5B LTA4H OSER1
